# autosomal recessive limb-girdle muscular dystrophy type 2P

Organism: Homo sapiens
Source: Alliance of Genome Resources disease annotations
Evidence codes: IAGP association of genotype and phenotype; IEA electronic annotation

An autosomal recessive limb-girdle muscular dystrophy that has material basis in homozygous mutation in the gene encoding alpha-dystroglycan (DAG1) on chromosome 3p21.

Associated genes (1):
- DAG1 (dystroglycan 1): implicated, IAGP | implicated via orthology, IEA based on Dag1 (Mmu)

Identifier: DOID:0110293
Synonyms: LGMD2P; MDDGC9; muscular dystrophy-dystroglycanopathy (limb-girdle) type C9; MUSCULAR DYSTROPHY-DYSTROGLYCANOPATHY, LIMB-GIRDLE, DAG1-RELATED; muscular dystrophy, limb-girdle, type 2P
Parent terms: is a autosomal recessive limb-girdle muscular dystrophy; is a muscular dystrophy-dystroglycanopathy; is a intellectual disability
